# directional locomotion

Organism: Sus scrofa
Source: Gene Ontology annotations
Aspect: biological process
Evidence codes: IEA electronic annotation

Self-propelled movement of a cell or organism from one location to another along an axis.

Genes annotated directly (1):
- ARPIN (actin related protein 2/3 complex inhibitor): involved in, IEA

Identifier: GO:0033058
Parent terms: is a locomotion
